# Congenital hemolytic anemia

Organism: Homo sapiens
Source: Human Phenotype Ontology gene annotations

A form of hemolytic anemia with congenital onset.

Genes with this phenotype in their diseases (8):
- KCNN4 (potassium calcium-activated channel subfamily N member 4): Dehydrated hereditary stomatocytosis (ORPHA:3202, occasional)
- SPTA1 (spectrin alpha, erythrocytic 1): Hereditary elliptocytosis (ORPHA:288, occasional)
- PIEZO1 (piezo type mechanosensitive ion channel component 1 (Er blood group)): Dehydrated hereditary stomatocytosis (ORPHA:3202, occasional)
- GYPC (glycophorin C (Gerbich blood group)): Hereditary elliptocytosis (ORPHA:288, occasional)
- SPTB (spectrin beta, erythrocytic): Hereditary elliptocytosis (ORPHA:288, occasional)
- EPB41 (erythrocyte membrane protein band 4.1): Hereditary elliptocytosis (ORPHA:288, occasional)
- SLC4A1 (solute carrier family 4 member 1 (Diego blood group)): Dehydrated hereditary stomatocytosis (ORPHA:3202, occasional)
- PKLR (pyruvate kinase L/R): Hemolytic anemia due to red cell pyruvate kinase deficiency (ORPHA:766, frequent)

Identifier: HP:0004804
Synonyms: Congenital haemolytic anaemia; Congenital haemolytic anemia; Congenital hemolytic anaemia
Parent terms: is a Hemolytic anemia
